response to L-ascorbic acid
Rattus norvegicus, Gene Ontology annotations

Any process that results in a change in state or activity of a cell or an organism (in terms of movement, secretion, enzyme production, gene expression, etc.) as a result of an L-ascorbic acid (vitamin C) stimulus.

Identifier: GO:0033591
Synonyms: response to L-ascorbate; response to vitamin C
Parent terms: is a response to vitamin; is a response to monosaccharide
Child terms with annotated genes: cellular response to L-ascorbic acid (2)
Aspect: biological process
Evidence codes: IEP expression pattern

Genes annotated directly (14):
- Cat (catalase): involved in, IEP PMID:20698742
- Sod2 (superoxide dismutase 2): involved in, IEP PMID:20122981
- Bcl2 (BCL2, apoptosis regulator): involved in, IEP PMID:18758938
- Il1a (interleukin 1 alpha): involved in, IEP PMID:18983910
- Acp5 (acid phosphatase 5, tartrate resistant): involved in, IEP PMID:19110235
- Gstp1 (glutathione S-transferase pi 1): involved in, IEP PMID:9834927
- Cyp11a1 (cytochrome P450, family 11, subfamily a, polypeptide 1): involved in, IEP PMID:17280759
- Hsd17b3 (hydroxysteroid (17-beta) dehydrogenase 3): involved in, IEP PMID:17280759
- Vwf (von Willebrand factor): involved in, IEP PMID:14737039
- Hp (haptoglobin): involved in, IEP PMID:9566989
- Il1b (interleukin 1 beta): involved in, IEP PMID:18983910
- Sparc (secreted protein acidic and cysteine rich): involved in, IEP PMID:9495521
- Hsd3b1 (hydroxy-delta-5-steroid dehydrogenase, 3 beta- and steroid delta-isomerase 1): involved in, IEP PMID:17280759
- Itga2 (integrin subunit alpha 2): involved in, IEP PMID:9275042

Further genes annotated to more specific terms (2):
Eln, Lep
